Phenotype: Myelodysplasia
Organism: Homo sapiens
Source: Human Phenotype Ontology gene annotations
Clonal hematopoietic stem cell disorders characterized by dysplasia (ineffective production) in one or more hematopoietic cell lineages, leading to anemia and cytopenia.
Identifier: HP:0002863
Synonyms: Myelodysplastic syndrome
Parent terms: is a Hematological neoplasm
Child terms with annotated genes: Multiple lineage myelodysplasia (1); Single lineage myelodysplasia (5)

Genes with this phenotype in their diseases (113):
- ADA2 (adenosine deaminase 2): Diamond-Blackfan anemia (ORPHA:124, occasional)
- ADH5 (alcohol dehydrogenase 5 (class III), chi polypeptide): AMED syndrome, digenic (OMIM:619151, 6/7)
- ANAPC1 (anaphase promoting complex subunit 1): Rothmund-Thomson syndrome type 1 (ORPHA:221008, occasional)
- ASXL1 (ASXL transcriptional regulator 1): Systemic mastocytosis with associated hematologic neoplasm (ORPHA:98849, occasional); myelodysplastic syndrome (OMIM:614286)
- ATRX (ATRX chromatin remodeler): alpha-thalassemia myelodysplasia syndrome (OMIM:300448); Alpha-thalassemia-myelodysplastic syndrome (ORPHA:231401, occasional)
- BLM (BLM RecQ like helicase): Bloom syndrome (ORPHA:125, occasional)
- BRAF (B-Raf proto-oncogene, serine/threonine kinase): Noonan syndrome with multiple lentigines (ORPHA:500, occasional)
- BRCA1 (BRCA1 DNA repair associated): Fanconi anemia (ORPHA:84, occasional)
- BRCA2 (BRCA2 DNA repair associated): Fanconi anemia (ORPHA:84, occasional)
- BRIP1 (BRCA1 interacting DNA helicase 1): Fanconi anemia (ORPHA:84, occasional)
- BUB1 (BUB1 mitotic checkpoint serine/threonine kinase): Mosaic variegated aneuploidy syndrome (ORPHA:1052, occasional)
- BUB1B (BUB1 mitotic checkpoint serine/threonine kinase B): Mosaic variegated aneuploidy syndrome (ORPHA:1052, occasional)
- BUB3 (BUB3 mitotic checkpoint protein): Mosaic variegated aneuploidy syndrome (ORPHA:1052, occasional)
- CALR (calreticulin): Essential thrombocythemia (ORPHA:3318, occasional)
- CDKN2A (cyclin dependent kinase inhibitor 2A): Li-Fraumeni syndrome (ORPHA:524, very rare)
- CEP57 (centrosomal protein 57): Mosaic variegated aneuploidy syndrome (ORPHA:1052, occasional)
- CHEK2 (checkpoint kinase 2): Li-Fraumeni syndrome (ORPHA:524, very rare)
- CLPB (ClpB family mitochondrial disaggregase): Autosomal dominant severe congenital neutropenia (ORPHA:486, occasional)
- CSF3R (colony stimulating factor 3 receptor): hereditary neutrophilia (OMIM:162830, 1/12)
- DDX41 (DEAD-box helicase 41): DDX41-related hematologic malignancy predisposition syndrome (OMIM:616871)
- DKC1 (dyskerin pseudouridine synthase 1): dyskeratosis congenita, X-linked (OMIM:305000)
- DNAJC21 (DnaJ heat shock protein family (Hsp40) member C21): Shwachman-Diamond syndrome 1 (OMIM:260400); Shwachman-Diamond syndrome (ORPHA:811, frequent)
- EFL1 (elongation factor like GTPase 1): Shwachman-Diamond syndrome (ORPHA:811, frequent)
- ELANE (elastase, neutrophil expressed): Autosomal dominant severe congenital neutropenia (ORPHA:486, occasional)
- ERCC4 (ERCC excision repair 4, endonuclease catalytic subunit): Fanconi anemia (ORPHA:84, occasional)
- FAAP100 (FA core complex associated protein 100): Fanconi anemia (ORPHA:84, occasional)
- FANCA (FA complementation group A): Fanconi anemia (ORPHA:84, occasional)
- FANCB (FA complementation group B): Fanconi anemia (ORPHA:84, occasional)
- FANCC (FA complementation group C): Fanconi anemia (ORPHA:84, occasional)
- FANCD2 (FA complementation group D2): Fanconi anemia (ORPHA:84, occasional)
- FANCE (FA complementation group E): Fanconi anemia (ORPHA:84, occasional)
- FANCF (FA complementation group F): Fanconi anemia (ORPHA:84, occasional)
- FANCG (FA complementation group G): Fanconi anemia complementation group G (OMIM:614082); Fanconi anemia (ORPHA:84, occasional)
- FANCI (FA complementation group I): Fanconi anemia (ORPHA:84, occasional)
- FANCL (FA complementation group L): Fanconi anemia (ORPHA:84, occasional)
- FANCM (FA complementation group M): Fanconi anemia (ORPHA:84, occasional)
- GATA1 (GATA binding protein 1): Diamond-Blackfan anemia (ORPHA:124, occasional)
- GATA2 (GATA binding protein 2): deafness-lymphedema-leukemia syndrome (OMIM:614038, 7/14); myelodysplastic syndrome (OMIM:614286); monocytopenia with susceptibility to infections (OMIM:614172, 1/1)
- GFI1 (growth factor independent 1 transcriptional repressor): Autosomal dominant severe congenital neutropenia (ORPHA:486, occasional)
- GINS1 (GINS complex subunit 1): combined immunodeficiency due to GINS1 deficiency (OMIM:617827, 1/5)
- GNB1 (G protein subunit beta 1): myelodysplastic syndrome (OMIM:614286)
- H4C9 (H4 clustered histone 9): Tessadori-Van Haaften neurodevelopmental syndrome 4 (OMIM:619951, 1/3)
- HAX1 (HCLS1 associated protein X-1): Kostmann syndrome (OMIM:610738, 1/6)
- HEATR3 (HEAT repeat containing 3): Diamond-Blackfan anemia (ORPHA:124, occasional)
- JAK2 (Janus kinase 2): Familial thrombocytosis (ORPHA:71493, occasional); Polycythemia vera (ORPHA:729, very frequent); Essential thrombocythemia (ORPHA:3318, occasional)
- KIT (KIT proto-oncogene, receptor tyrosine kinase): Systemic mastocytosis with associated hematologic neoplasm (ORPHA:98849, occasional)
- LIG4 (DNA ligase 4): DNA ligase IV deficiency (OMIM:606593)
- MAD2L2 (mitotic arrest deficient 2 like 2): Fanconi anemia (ORPHA:84, occasional)
- MDM2 (MDM2 proto-oncogene): Li-Fraumeni syndrome (ORPHA:524, very rare)
- MPL (MPL proto-oncogene, thrombopoietin receptor): Familial thrombocytosis (ORPHA:71493, occasional); Essential thrombocythemia (ORPHA:3318, occasional)
- MYSM1 (Myb like, SWIRM and MPN domains 1): Congenital progressive bone marrow failure-B-cell immunodeficiency-skeletal dysplasia syndrome (ORPHA:508542, frequent)
- NAF1 (nuclear assembly factor 1 ribonucleoprotein): pulmonary fibrosis and/or bone marrow failure syndrome, telomere-related, 7 (OMIM:620365, 1/5)
- NAGS (N-acetylglutamate synthase): Hyperammonemia due to N-acetylglutamate synthase deficiency (ORPHA:927, very rare)
- NBEAL2 (neurobeachin like 2): Gray platelet syndrome (ORPHA:721, frequent)
- NF1 (neurofibromin 1): 17q11 microdeletion syndrome (ORPHA:97685, very rare)
- NHEJ1 (non-homologous end joining factor 1): Cernunnos-XLF deficiency (OMIM:611291, 1/1)
- PALB2 (partner and localizer of BRCA2): Fanconi anemia (ORPHA:84, occasional)
- PTPN11 (protein tyrosine phosphatase non-receptor type 11): Noonan syndrome with multiple lentigines (ORPHA:500, occasional)
- RAD51 (RAD51 recombinase): Fanconi anemia (ORPHA:84, occasional)
- RAD51C (RAD51 paralog C): Fanconi anemia (ORPHA:84, occasional)
- RAF1 (Raf-1 proto-oncogene, serine/threonine kinase): Noonan syndrome with multiple lentigines (ORPHA:500, occasional)
- RECQL4 (RecQ like helicase 4): Rothmund-Thomson syndrome type 2 (ORPHA:221016, occasional)
- RFWD3 (ring finger and WD repeat domain 3): Fanconi anemia, complementation group W (OMIM:617784, 1/1); Fanconi anemia (ORPHA:84, occasional)
- RPA1 (replication protein A1): pulmonary fibrosis and/or bone marrow failure, telomere-related, 6 (OMIM:619767, 1/4)
- RPL11 (ribosomal protein L11): Diamond-Blackfan anemia (ORPHA:124, occasional)
- RPL15 (ribosomal protein L15): Diamond-Blackfan anemia (ORPHA:124, occasional)
- RPL18 (ribosomal protein L18): Diamond-Blackfan anemia (ORPHA:124, occasional)
- RPL26 (ribosomal protein L26): Diamond-Blackfan anemia (ORPHA:124, occasional)
- RPL27 (ribosomal protein L27): Diamond-Blackfan anemia (ORPHA:124, occasional)
- RPL31 (ribosomal protein L31): Diamond-Blackfan anemia (ORPHA:124, occasional)
- RPL35 (ribosomal protein L35): Diamond-Blackfan anemia (ORPHA:124, occasional)
- RPL35A (ribosomal protein L35a): Diamond-Blackfan anemia (ORPHA:124, occasional)
- RPL5 (ribosomal protein L5): Diamond-Blackfan anemia (ORPHA:124, occasional)
- RPL8 (ribosomal protein L8): Diamond-Blackfan anemia (ORPHA:124, occasional)
- RPL9 (ribosomal protein L9): Diamond-Blackfan anemia (ORPHA:124, occasional)
- RPS10 (ribosomal protein S10): Diamond-Blackfan anemia (ORPHA:124, occasional)
- RPS14 (ribosomal protein S14): chromosome 5q deletion syndrome (OMIM:153550); Myelodysplastic syndrome associated with isolated del(5q) chromosome abnormality (ORPHA:86841, very frequent)
- RPS15A (ribosomal protein S15a): Diamond-Blackfan anemia (ORPHA:124, occasional)
- RPS17 (ribosomal protein S17): Diamond-Blackfan anemia (ORPHA:124, occasional)
- RPS19 (ribosomal protein S19): Diamond-Blackfan anemia 1 (OMIM:105650); Diamond-Blackfan anemia (ORPHA:124, occasional)
- RPS20 (ribosomal protein S20): Diamond-Blackfan anemia (ORPHA:124, occasional)
- RPS24 (ribosomal protein S24): Diamond-Blackfan anemia (ORPHA:124, occasional)
- RPS26 (ribosomal protein S26): Diamond-Blackfan anemia (ORPHA:124, occasional)
- RPS27 (ribosomal protein S27): Diamond-Blackfan anemia (ORPHA:124, occasional)
- RPS28 (ribosomal protein S28): Diamond-Blackfan anemia (ORPHA:124, occasional)
- RPS29 (ribosomal protein S29): Diamond-Blackfan anemia (ORPHA:124, occasional)
- RPS7 (ribosomal protein S7): Diamond-Blackfan anemia (ORPHA:124, occasional)
- RUNX1 (RUNX family transcription factor 1): hereditary thrombocytopenia and hematological cancer predisposition syndrome associated with RUNX1 (OMIM:601399)
- SAMD9 (sterile alpha motif domain containing 9): MIRAGE syndrome (OMIM:617053, 2/11); monosomy 7 myelodysplasia and leukemia syndrome 2 (OMIM:619041)
- SAMD9L (sterile alpha motif domain containing 9 like): Monosomy 7 Myelodysplasia and Leukemia Syndrome 1 (OMIM:252270)
- SBDS (SBDS ribosome maturation factor): Shwachman-Diamond syndrome 1 (OMIM:260400); Shwachman-Diamond syndrome (ORPHA:811, frequent)
- SF3B1 (splicing factor 3b subunit 1): Acquired idiopathic sideroblastic anemia (ORPHA:75564, occasional); myelodysplastic syndrome (OMIM:614286)
- SH2B3 (SH2B adaptor protein 3): Essential thrombocythemia (ORPHA:3318, occasional)
- SLX4 (SLX4 structure-specific endonuclease subunit): Fanconi anemia (ORPHA:84, occasional)
- SMARCD2 (SWI/SNF related BAF chromatin remodeling complex subunit D2): specific granule deficiency 2 (OMIM:617475)
- SRP19 (signal recognition particle 19): Autosomal dominant severe congenital neutropenia (ORPHA:486, occasional)
- SRP54 (signal recognition particle 54): Shwachman-Diamond syndrome 1 (OMIM:260400)
- SRP72 (signal recognition particle 72): autosomal dominant aplasia and myelodysplasia (OMIM:614675, 2/6)
- SRSF2 (serine and arginine rich splicing factor 2): Systemic mastocytosis with associated hematologic neoplasm (ORPHA:98849, occasional)
- TCIRG1 (T cell immune regulator 1, ATPase H+ transporting V0 subunit a3): Autosomal dominant severe congenital neutropenia (ORPHA:486, occasional)
- TERC (telomerase RNA component): dyskeratosis congenita, autosomal dominant 1 (OMIM:127550)
- TERT (telomerase reverse transcriptase): pulmonary fibrosis and/or bone marrow failure, Telomere-related, 1 (OMIM:614742); dyskeratosis congenita, autosomal dominant 1 (OMIM:127550)
- TET2 (tet methylcytosine dioxygenase 2): Systemic mastocytosis with associated hematologic neoplasm (ORPHA:98849, occasional); Acquired idiopathic sideroblastic anemia (ORPHA:75564, occasional); myelodysplastic syndrome (OMIM:614286); 2 more
- THPO (thrombopoietin): Familial thrombocytosis (ORPHA:71493, occasional)
- TINF2 (TERF1 interacting nuclear factor 2): dyskeratosis congenita, autosomal dominant 1 (OMIM:127550)
- TP53 (tumor protein p53): Li-Fraumeni syndrome (ORPHA:524, very rare); Essential thrombocythemia (ORPHA:3318, occasional)
- TRIP13 (thyroid hormone receptor interactor 13): Mosaic variegated aneuploidy syndrome (ORPHA:1052, occasional)
- TSR2 (TSR2 ribosome maturation factor): Diamond-Blackfan anemia (ORPHA:124, occasional)
- UBA1 (ubiquitin like modifier activating enzyme 1): VEXAS syndrome (OMIM:301054)
- UBE2T (ubiquitin conjugating enzyme E2 T): Fanconi anemia (ORPHA:84, occasional)
- WAS (WASP actin nucleation promoting factor): Wiskott-Aldrich syndrome (OMIM:301000, 1/1)
- WRN (WRN RecQ like helicase): Werner syndrome (OMIM:277700, 1/2)
- XRCC2 (X-ray repair cross complementing 2): Fanconi anemia (ORPHA:84, occasional)

Genes in whose patients this phenotype was looked for and not seen (1):
- ICOSLG (inducible T cell costimulator ligand): immunodeficiency 119 (OMIM:620825, 0/1)

Further genes annotated to more specific terms (3):
HSPA9, ERBB3, HSCB
